# NANOG (Nanog homeobox)

Organism: Homo sapiens
Source: ChEA3 tissue library, all tissues
Content: genes co-expressed with the factor in samples of this tissue

Co-expressed genes (300):
NANOGP8, ZFP42, TERF1, L1TD1, ABHD12B, USP44, RP11-277E18.2, POLR3G, CRIPTO, RP11-240B13.2, PHC1, C13orf42, HHLA1, CRIPTO3, VRTN, NR6A1, PRDM14, DPPA4, GLB1L3, TRIML2, AK4, VASH2, SKIL, SLC7A3, APELA,
VSIG10, EIF4E, UGP2, DNMT3B, SNRPN, CNMD, RPL39L, ZNF121, ANKRD18CP, POU5F1, TRIM71, ZSCAN10, MSH2, LIN28A, SEPHS1, NPM1, AASS, RBPMS2, SEMA6A, SINHCAF, DPPA2, HELLS, NLGN4X, LSM12, DNMT3A,
MRS2, NKX1-2, B3GNT7, NUDT15, CLN8, CYP2S1, ZNF93, SLC16A1, HMGB3, EPHA1, JADE1, ZNF850, CD24, LRRK1, GULP1, MRPL42, CHEK2, NODAL, LRAT, JARID2, NAE1, PSAT1, ZNF732, BCAT1, SSB,
SALL4, G3BP1, ZNF814, LDHB, C17orf75, IDH1, PAICS, SUMO1, TCF7L1, VENTX, ZNF826P, RASL11B, GDF3, CXADR, DCAF13, CDC123, BAG4, FGF4, HLA-DPB2, BEND3, PDHB, GABRB3, TENT5B, ARID3B, NANOGP1,
ZNF281, NASP, TET1, LARP7, DFFA, XRCC5, GINS4, LIN28B, SLC39A10, ZNF483, GJC1, MTA3, TRIM59, EEF1E1, WDR12, H2AZ1, FAM221A, ZNF90, ANP32E, TGIF1, CECR2, CCNC, FLVCR1, CLDN6, PPAT,
PSMB5, DNAJA2, SET, NLN, CFAP95, TSSC2, ZNF714, FAM124A, GPC4, BMPR1A, SALL2, TLK1, FZD7, ZNF525, PRDX3, HSP90AB1, TMEM41B, EIF4EP2, ANOS1, PARPBP, ZNF556, KNOP1, PODXL, LRRN1, PSMA3,
ZNF649, ENAH, QTRT2, GINS1, ZBTB8B, ERVMER34-1, RP11-307A17.2, GTF2E1, RRP15, SPMIP5, SLIRP, HAUS1, PRDX1, SRSF3, ADSL, PAK1IP1, RRAS2, PSIP1, ZNF681, TCF23, ZNF793, GLDC, NAA15, ATXN3, ZIC2,
PSMA2, CHEK1, RAN, USHBP1, USP28, GLMN, TMEM170A, ZNF665, UBE2N, KPNA2, ZNF675, FOXH1, GCNT2, SNRPD1, DCPH1, PHAX, VN1R87P, PSMD11, IGF2BP3, RP11-265D19.6, TMX1, PCYT1B, SPC25, ABRACL, AP4S1,
AC156455.2, CENPK, PAWR, PMAIP1, HYCC1, HSPD1, TPTEP1, PIF1, ACOXL, SRP9, ZNF99, TIMCC, ZNF738, GPR176, MAD2L1, PTBP2, ZNF273, SRSF10, EXOSC8, DCP2, GTPBP8, SSBP1, ZIC5, CTC-359D24.3, ZNF101,
TCEAL8, GEMIN6, TRMT10C, ZBTB3, SLC25A16, CA14, ZNF729, DDIAS, GTF2H2, TFAM, NOP58, MAK16, C18orf54, MTND1P19, GET1P1, TMEM167A, MIS18A, ZWILCH, ZNF626, DNTTIP2, ZNF486, ALDH7A1, SKA3, AC022182.2, MORF4L1,
MRPL39, METTL8, HMGB1, ELOVL6, POLR1G, FKBP3, CA5A, RPS6P20, SUMO2, FOXD3, CCDC150, EXOSC7, LOC102724560, POLR3K, ZNF589, RP11-566K19.12, PSMB6, CEBPZ, RP11-478C6.5, RPL3P2, ACAT2, NUP54, P2RX5-TAX1BP3, CTD-2521M24.4, MRPS17,
AUNIP, TRIAP1, BEND4, ZBTB8A, NOCT, RP5-1000K24.2, MARVELD2, NPFFR2, DPY30, TSLIG3C, PUM3, SHPK, LARGE2, MORN3, NUP107, MPV17L, FGF13, ZNF195, UTP11, SLC9A4, ZNF8, MCF2L2, SNRPF, PAFAH1B2, ZNF431
